# Stromal Cell Breast Mouse

Organism: Mus musculus
Source: Enrichr library CellMarker 2024
Set type: marker genes of a cell type
Resource: http://bio-bigdata.hrbmu.edu.cn/CellMarker/

Genes (9):
Col4a1 Col4a2 Col5a2 Fstl1 Igfbp7 Lamb1 Sparc Tcf4 Vim
